DAO
Homo sapiens, Harmonizome dataset Pathway Commons Protein-Protein Interactions

D-amino-acid oxidase. This gene encodes the peroxisomal enzyme D-amino acid oxidase. The enzyme is a flavoprotein which uses flavin adenine dinucleotide (FAD) as its prosthetic group. Its substrates include a wide variety of D-amino acids, but it is inactive on the naturally occurring L-amino acids. Its biological function is not known; it may act as a detoxifying agent which removes D-amino acids that accumulate during aging. In mice, it degrades D-serine, a co-agonist of the NMDA receptor. This gene may play a role in the pathophysiology of schizophrenia. [provided by RefSeq, Jul 2008] (NCBI Entrez Gene Database, 1610)

Link: http://www.ncbi.nlm.nih.gov/gene/1610
Set type: interacting protein
Association: protein-protein associations from low-throughput or high-throughput protein-protein interaction data
Measurement: association by data aggregation

Genes (5):
DAOA, PRKAB2, EP300, PEX5, AOC1
